microRNA set: AC005082.12
Species: Homo sapiens
Database: miEAA, NPInter mature

microRNAs (10):
- hsa-miR-3129-5p
- hsa-miR-3681-3p
- hsa-miR-216a-3p
- hsa-miR-502-5p
- hsa-miR-199a-5p
- hsa-miR-144-3p
- hsa-miR-613
- hsa-miR-1224-3p
- hsa-miR-501-3p
- hsa-miR-199b-5p
